Gene list: pbx2
Organism: Homo sapiens
Source: Harmonizome dataset GeneRIF Biological Term Annotations
Set type: biological term
Association: gene-biological term associations from literature-supported statements describing functions of genes
Measurement: association by literature curation
pre-B-cell leukemia homeobox 2. This gene encodes a ubiquitously expressed member of the TALE/PBX homeobox family. It was identified by its similarity to a homeobox gene which is involved in t(1;19) translocation in acute pre-B-cell leukemias. This protein is a transcriptional activator which binds to the TLX1 promoter. The gene is located within the major histocompatibility complex (MHC) on chromosome 6. [provided by RefSeq, Jul 2008] (NCBI Entrez Gene Database, 5089)

Genes (5):
- MEIS1 (Meis homeobox 1)
- PBX1 (PBX homeobox 1)
- PBX2 (PBX homeobox 2)
- PKNOX1 (PBX/knotted 1 homeobox 1)
- TLX1 (T cell leukemia homeobox 1)
